Organism: Sus scrofa
Source: Gene Ontology annotations
Aspect: biological process
Evidence codes: IEA electronic annotation

Genes annotated directly (1):
- KATNIP (katanin interacting protein): involved in, IEA

GO term: negative regulation of motile cilium assembly
Any process that stops, prevents or reduces the frequency, rate or extent of motile cilium assembly.
Identifier: GO:1905504
Parent terms: is a negative regulation of cilium assembly; is a regulation of motile cilium assembly
Regulates: negatively regulates motile cilium assembly
